anterior segment dysgenesis 8
Homo sapiens, Rat Genome Database disease ontology annotations

An anterior segment dysgenesis that has material basis in homozygous or compound heterozygous mutation in the CPAMD8 gene on chromosome 19p13.

Identifier: DOID:0080613
Synonyms: ASGD8
Parent terms: is a autosomal recessive disease; is a anterior segment dysgenesis
Evidence codes: IAGP association of genotype and phenotype

Genes annotated directly (2):
- BCOR (BCL6 corepressor): IAGP from ClinVar PMID:25741868
- CPAMD8 (C3 and PZP like alpha-2-macroglobulin domain containing 8): IAGP from ClinVar; IAGP from OMIM; IAGP from ClinVar PMID:16199547; 3 more
